# GO0035814 negative regulation of renal sodium excretion

Organism: Mus musculus
Source: miEAA, miRWalk GO mature

microRNAs (3):
- mmu-miR-15a-5p
- mmu-miR-425-5p
- mmu-miR-34b-5p
